Organism: Rattus norvegicus
Source: Gene Ontology annotations
Aspect: biological process
Evidence codes: IDA direct assay; IEA electronic annotation; ISO sequence orthology; ISS sequence or structural similarity

Genes annotated directly (2):
- Gtpbp1 (GTP binding protein 1): involved in, IDA PMID:21515746
- Rhoa (ras homolog family member A): involved in, IDA PMID:21440892

Genes annotated directly: involved in, IEA; ISO (6):
- Rab23 (RAB23, member RAS oncogene family)
- Ak3 (adenylate kinase 3)
- Entpd7 (ectonucleoside triphosphate diphosphohydrolase 7)
- Ak4 (adenylate kinase 4)
- Lrrk2 (leucine-rich repeat kinase 2)
- Efl1 (elongation factor like GTPase 1)

Genes annotated directly: involved in, ISO (4):
- Ampd2 (adenosine monophosphate deaminase 2)
- Ampd3 (adenosine monophosphate deaminase 3)
- Gimap7 (GTPase, IMAP family member 7)
- Rhoq (ras homolog family member Q)

Genes annotated directly: involved in, ISS; ISO (4):
Opa1, Mfn1, Ran, Gnai3

Further genes annotated to more specific terms (10):
Nme6, Nme5, Nme7, ENSRNOG00000062879, Nme2, Nme1, Impdh1, Impdh2, Nme3, Nme4

GO term: GTP metabolic process
The chemical reactions and pathways involving GTP, guanosine triphosphate.
Identifier: GO:0046039
Synonyms: GTP metabolism
Parent terms: is a nucleoside triphosphate metabolic process; is a purine ribonucleotide metabolic process; is a purine ribonucleoside triphosphate metabolic process
Child terms with annotated genes: GTP biosynthetic process (10)
